WRAP73
Homo sapiens, Enrichr library BioPlex 2017

Set type: proteins that physically interact with the named protein or belong to its complex
Resource: http://bioplex.hms.harvard.edu/

Genes (20):
- CEP135 (centrosomal protein 135)
- CLEC16A (C-type lectin domain containing 16A)
- CNOT12 (CCR4-NOT transcription complex subunit 12)
- CNOT2 (CCR4-NOT transcription complex subunit 2)
- CNOT9 (CCR4-NOT transcription complex subunit 9)
- DNAJB4 (DnaJ heat shock protein family (Hsp40) member B4)
- HDDC3 (HD domain containing 3)
- HERC4 (HECT and RLD domain containing E3 ubiquitin protein ligase 4)
- KLHL15 (kelch like family member 15)
- OBI1 (ORC ubiquitin ligase 1)
- OSBPL9 (oxysterol binding protein like 9)
- PRCC (proline rich mitotic checkpoint control factor)
- QRICH1 (glutamine rich 1)
- RBM12 (RNA binding motif protein 12)
- SDCBP (syndecan binding protein)
- SPEN (spen family transcriptional repressor)
- SSX2IP (SSX family member 2 interacting protein)
- WRAP73 (WD repeat containing, antisense to TP73)
- ZBTB44 (zinc finger and BTB domain containing 44)
- ZC3H14 (zinc finger CCCH-type containing 14)
